GO term: intracellular organelle lumen
Species: Arabidopsis thaliana
Database: Gene Ontology annotations
Description: An organelle lumen that is part of an intracellular organelle.
Identifier: GO:0070013
Parent terms: is a organelle lumen; part of intracellular organelle
Child terms with annotated genes: mitochondrial matrix (160); vacuolar lumen (3); endoplasmic reticulum lumen (46); Golgi lumen (1); microbody lumen (9); organelle envelope lumen (38); nuclear lumen (1101)
Aspect: cellular component
Further genes annotated only to more specific terms: 1350
Evidence codes: IDA direct assay; IEA electronic annotation

Genes annotated directly (2):
- LON2 (lon protease 2): located in, IDA PMID:19748917
- AT1G22660 (Polynucleotide adenylyltransferase family protein): located in, IEA
